Organism: Homo sapiens
Source: miEAA, miRTarBase mature

microRNAs (38):
- hsa-miR-4652-3p
- hsa-miR-4743-3p
- hsa-miR-4524b-3p
- hsa-miR-4677-3p
- hsa-miR-4679
- hsa-miR-1295b-3p
- hsa-miR-198
- hsa-miR-4742-3p
- hsa-miR-27a-3p
- hsa-miR-6862-3p
- hsa-miR-4420
- hsa-miR-6895-5p
- hsa-miR-6865-3p
- hsa-miR-3918
- hsa-miR-181b-2-3p
- hsa-miR-152-5p
- hsa-let-7b-5p
- hsa-miR-6750-3p
- hsa-miR-3689e
- hsa-miR-653-3p
- hsa-miR-3620-3p
- hsa-miR-3689a-5p
- hsa-miR-1208
- hsa-miR-26b-5p
- hsa-miR-4667-3p
- hsa-miR-6784-3p
- hsa-miR-6760-3p
- hsa-miR-3689f
- hsa-miR-181b-3p
- hsa-miR-7975
- hsa-miR-206
- hsa-miR-149-5p
- hsa-miR-155-5p
- hsa-miR-29a-3p
- hsa-miR-615-3p
- hsa-miR-3689b-5p
- hsa-miR-124-3p
- hsa-miR-4524a-3p

microRNA set: FSTL1
